BL330 (CDC25A)
Homo sapiens, Harmonizome dataset NURSA Protein Complexes

Set type: protein complex
Association: protein-protein complex associations by identification of protein in complex recovered using IP-MS
Measurement: protein complex by immuno-precipitation followed by mass spectrometry

Genes (113):
- ACTB (actin beta)
- ACTG1 (actin gamma 1)
- ACTG2 (actin gamma 2, smooth muscle)
- ADAM7 (ADAM metallopeptidase domain 7)
- ADSS1 (adenylosuccinate synthase 1)
- ARFGAP2 (ARF GTPase activating protein 2)
- ARMC7 (armadillo repeat containing 7)
- B3GLCT (beta 3-glucosyltransferase)
- C4B (complement C4B (Chido/Rodgers blood group))
- CCT2 (chaperonin containing TCP1 subunit 2)
- CCT3 (chaperonin containing TCP1 subunit 3)
- CCT6A (chaperonin containing TCP1 subunit 6A)
- CDC42BPA (CDC42 binding protein kinase alpha)
- CLASP2 (cytoplasmic linker associated protein 2)
- CLINT1 (clathrin interactor 1)
- CNOT1 (CCR4-NOT transcription complex subunit 1)
- CUL5 (cullin 5)
- DARS1 (aspartyl-tRNA synthetase 1)
- DCD (dermcidin)
- DDB1 (damage specific DNA binding protein 1)
- DDX17 (DEAD-box helicase 17)
- DDX3Y (DEAD-box helicase 3 Y-linked)
- DIABLO (diablo IAP-binding mitochondrial protein)
- EEF1A1 (eukaryotic translation elongation factor 1 alpha 1)
- EEF1A2 (eukaryotic translation elongation factor 1 alpha 2)
- EEF2 (eukaryotic translation elongation factor 2)
- EFCAB5 (EF-hand calcium binding domain 5)
- EIF2S1 (eukaryotic translation initiation factor 2 subunit alpha)
- EIF4A2 (eukaryotic translation initiation factor 4A2)
- EIF4A3 (eukaryotic translation initiation factor 4A3)
- EIF4G1 (eukaryotic translation initiation factor 4 gamma 1)
- ENO1 (enolase 1)
- EPRS1 (glutamyl-prolyl-tRNA synthetase 1)
- EXOSC6 (exosome component 6)
- EXOSC9 (exosome component 9)
- FAT1 (FAT atypical cadherin 1)
- FHL3 (four and a half LIM domains 3)
- FIRRM (FIGNL1 interacting regulator of recombination and mitosis)
- FKBP15 (FKBP prolyl isomerase family member 15)
- FLYWCH2 (FLYWCH family member 2)
- FNDC11 (fibronectin type III domain containing 11)
- GAPDH (glyceraldehyde-3-phosphate dehydrogenase)
- HMMR (hyaluronan mediated motility receptor)
- HNRNPA0 (heterogeneous nuclear ribonucleoprotein A0)
- HNRNPU (heterogeneous nuclear ribonucleoprotein U)
- HRNR (hornerin)
- HSP90AA1 (heat shock protein 90 alpha family class A member 1)
- HSP90AB1 (heat shock protein 90 alpha family class B member 1)
- HSPA1A (heat shock protein family A (Hsp70) member 1A)
- HSPA1B (heat shock protein family A (Hsp70) member 1B)
- HSPA1L (heat shock protein family A (Hsp70) member 1 like)
- HSPA2 (heat shock protein family A (Hsp70) member 2)
- HSPA5 (heat shock protein family A (Hsp70) member 5)
- HSPA6 (heat shock protein family A (Hsp70) member 6)
- HSPA8 (heat shock protein family A (Hsp70) member 8)
- HSPB1 (heat shock protein family B (small) member 1)
- IARS1 (isoleucyl-tRNA synthetase 1)
- INF2 (inverted formin 2)
- INTS1 (integrator complex subunit 1)
- IPO5 (importin 5)
- IQGAP1 (IQ motif containing GTPase activating protein 1)
- KARS1 (lysyl-tRNA synthetase 1)
- KIF2C (kinesin family member 2C)
- LARS1 (leucyl-tRNA synthetase 1)
- LDHA (lactate dehydrogenase A)
- MAD1L1 (mitotic arrest deficient 1 like 1)
- MDN1 (midasin AAA ATPase 1)
- MKI67 (marker of proliferation Ki-67)
- MTREX (Mtr4 exosome RNA helicase)
- MYO6 (myosin VI)
- NAT10 (N-acetyltransferase 10)
- NFX1 (nuclear transcription factor, X-box binding 1)
- NUMA1 (nuclear mitotic apparatus protein 1)
- PCBP1 (poly(rC) binding protein 1)
- PCBP2 (poly(rC) binding protein 2)
- PCMT1 (protein-L-isoaspartate (D-aspartate) O-methyltransferase)
- PCYT2 (phosphate cytidylyltransferase 2, ethanolamine)
- PFKP (phosphofructokinase, platelet)
- PIK3CA (phosphatidylinositol-4,5-bisphosphate 3-kinase catalytic subunit alpha)
- PKM (pyruvate kinase M1/2)
- PPP5C (protein phosphatase 5 catalytic subunit)
- PTBP1 (polypyrimidine tract binding protein 1)
- PUM1 (pumilio RNA binding family member 1)
- RAB10 (RAB10, member RAS oncogene family)
- RABEP1 (rabaptin, RAB GTPase binding effector protein 1)
- RAN (RAN, member RAS oncogene family)
- RARS1 (arginyl-tRNA synthetase 1)
- RAVER1 (ribonucleoprotein, PTB binding 1)
- RFC4 (replication factor C subunit 4)
- SACK1D (scaffolding CK1 anchoring protein D)
- SLC35A1 (solute carrier family 35 member A1)
- STIP1 (stress induced phosphoprotein 1)
- TKT (transketolase)
- TLNRD1 (talin rod domain containing 1)
- TOP2A (DNA topoisomerase II alpha)
- TOP2B (DNA topoisomerase II beta)
- TRIP13 (thyroid hormone receptor interactor 13)
- TSC2 (TSC complex subunit 2)
- TUBA1C (tubulin alpha 1c)
- TUBA3E (tubulin alpha 3e)
- TUBA4A (tubulin alpha 4a)
- TUBB (tubulin beta class I)
- TUBB2A (tubulin beta 2A class IIa)
- TUBB4B (tubulin beta 4B class IVb)
- TUBB6 (tubulin beta 6 class V)
- TUBB7P (tubulin beta 7 pseudogene)
- UBA1 (ubiquitin like modifier activating enzyme 1)
- UBA52 (ubiquitin A-52 residue ribosomal protein fusion product 1)
- UBQLN1 (ubiquilin 1)
- VIM (vimentin)
- XIAP (X-linked inhibitor of apoptosis)
- YWHAE (tyrosine 3-monooxygenase/tryptophan 5-monooxygenase activation protein epsilon)
- ZNF639 (zinc finger protein 639)
